enzyme-substrate adaptor activity
Sus scrofa, Gene Ontology annotations

An adaptor that brings together an enzyme and its substrate. Adaptors recruit the substrate to its enzyme, thus contributing to substrate selection and specificity.

Identifier: GO:0140767
Parent terms: is a protein-macromolecule adaptor activity
Child terms with annotated genes: protein ADP-ribosyltransferase-substrate adaptor activity (4); ubiquitin-like ligase-substrate adaptor activity (122)
Aspect: molecular function
Evidence codes: IBA biological aspect of ancestor; IEA electronic annotation; ISS sequence or structural similarity

Genes annotated directly (3):
- PPP1R10 (protein phosphatase 1 regulatory subunit 10): enables, ISS; IEA
- PPP2R2A (protein phosphatase 2 regulatory subunit Balpha): enables, ISS
- ANAPC7 (anaphase promoting complex subunit 7): enables, IBA; IEA

Genes annotated directly: enables, IEA (10):
SKP2, RPTOR, MAPKAP1, P4HTM, GFI1, RRAGC, TUT1, EME2, A1CF, MAGI3

Genes annotated directly: enables, IBA (7):
- A0A5G2R6H6
- ADRM1 (ADRM1 26S proteasome ubiquitin receptor)
- CDC16 (cell division cycle 16)
- CDC23 (cell division cycle 23)
- CDC50A (cell division cycle 50 P4-ATPase accessory subunit A)
- CDC50B (cell division cycle 50 P4-ATPase accessory subunit B)
- PRR3 (proline rich 3)

Further genes annotated to more specific terms (125):
- GAN (gigaxonin)
- KBTBD2 (kelch repeat and BTB domain containing 2)
- KBTBD6 (kelch repeat and BTB domain-containing protein 6)
- FBXL8 (F-box and leucine rich repeat protein 8)
- NMNAT2 (nicotinamide nucleotide adenylyltransferase 2)
- KBTBD12 (kelch repeat and BTB domain containing 12)
- FBXL17 (F-box and leucine rich repeat protein 17)
- FBXW7 (F-box and WD repeat domain containing 7)
- APPBP2 (amyloid beta precursor protein binding protein 2)
- KLHL20 (kelch like family member 20)
- IVNS1ABP (influenza virus NS1A binding protein)
- KLHL18 (kelch like family member 18)
- SPSB3 (splA/ryanodine receptor domain and SOCS box containing 3)
- FBXW4 (F-box and WD repeat domain containing 4)
- TRPC4AP (transient receptor potential cation channel subfamily C member 4 associated protein)
- KLHL40 (kelch like family member 40)
- SMAD7 (SMAD family member 7)
- FBXL2 (F-box and leucine rich repeat protein 2)
- TNFAIP1 (TNF alpha induced protein 1)
- SPSB1 (splA/ryanodine receptor domain and SOCS box containing 1)
- AXIN1 (axin 1)
- FBXO32 (F-box protein 32)
- PAQR3 (progestin and adipoQ receptor family member 3)
- KBTBD7 (kelch repeat and BTB domain containing 7)
- LOC100737881 (PRAME family member 12)
- KCTD13 (potassium channel tetramerization domain containing 13)
- LOC100517830 (melanoma antigen preferentially expressed in tumors-like)
- KLHL22 (kelch like family member 22)
- DCAF1 (DDB1 and CUL4 associated factor 1)
- KLHL12 (kelch like family member 12)
- KLHL29 (kelch like family member 29)
- KLHL6 (kelch like family member 6)
- HPF1 (histone PARylation factor 1)
- A0A8W4F7C7
- ASB1 (ankyrin repeat and SOCS box containing 1)
- FEM1B (fem-1 homolog B)
- CRBN (cereblon)
- FBXL21 (F-box and leucine rich repeat protein 21)
- KLHL8 (kelch like family member 8)
- ARRDC4 (arrestin domain containing 4)
- KLHL21 (kelch like family member 21)
- FBXL15 (F-box and leucine rich repeat protein 15)
- KLHL25 (kelch like family member 25)
- KLHL32 (kelch like family member 32)
- FBXO38 (F-box protein 38)
- ENC1 (ectodermal-neural cortex 1)
- UBR4 (ubiquitin protein ligase E3 component n-recognin 4)
- PRAME (PRAME nuclear receptor transcriptional regulator)
- LOC100625127 (melanoma antigen preferentially expressed in tumors-like)
- LOC100517101 (PRAME family member 27 pseudogene)
- DET1 (DET1 partner of COP1 E3 ubiquitin ligase)
- FEM1C (fem-1 homolog C)
- FBXO3 (F-box protein 3)
- RAB40B (RAB40B, member RAS oncogene family)
- KBTBD3 (kelch repeat and BTB domain containing 3)
- FBXO11 (F-box protein 11)
- FBXL22 (F-box and leucine rich repeat protein 22)
- ASB9 (ankyrin repeat and SOCS box containing 9)
- KLHL24 (kelch like family member 24)
- LRRC58 (leucine rich repeat containing 58)
- KLHDC3 (kelch domain containing 3)
- A0A287AHD6
- SPSB2 (splA/ryanodine receptor domain and SOCS box containing 2)
- LRRC75A (leucine rich repeat containing 75A)
- KLHL30 (kelch like family member 30)
- KLHDC10 (kelch domain containing 10)
- PCMTD1 (protein-L-isoaspartate (D-aspartate) O-methyltransferase domain containing 1)
- FBXO9 (F-box protein 9)
- KLHL10 (kelch like family member 10)
- NMNAT1 (nicotinamide nucleotide adenylyltransferase 1)
- SOCS7 (suppressor of cytokine signaling 7)
- PLEKHN1 (pleckstrin homology domain containing N1)
- KLHL38 (kelch like family member 38)
- KLHL7 (kelch like family member 7)
- KLHL9 (kelch like family member 9)
- AMBRA1 (autophagy and beclin 1 regulator 1)
- RAB40C (RAB40C, member RAS oncogene family)
- ARMC5 (armadillo repeat containing 5)
- KLHL36 (kelch like family member 36)
- HERPUD1 (homocysteine inducible ER protein with ubiquitin like domain 1)
- KLHDC2 (kelch domain containing 2)
- CCIN (calicin)
- TRIM55 (tripartite motif containing 55)
- FBXO28 (F-box protein 28)
- KLHL26 (kelch like family member 26)
- FBXO4 (F-box protein 4)
- FBXL16 (F-box and leucine rich repeat protein 16)
- KLHL2 (kelch like family member 2)
- WDR77 (WD repeat domain 77)
- SMAD6 (SMAD family member 6)
- DTX3L (deltex E3 ubiquitin ligase 3L)
- KLHDC1 (kelch domain containing 1)
- KBTBD8 (kelch repeat and BTB domain containing 8)
- KLHL35 (kelch like family member 35)
- FBXO10 (F-box protein 10)
- SOCS2 (suppressor of cytokine signaling 2)
- FBXW11 (F-box and WD repeat domain containing 11)
- FEM1A (fem-1 homolog A)
- FZR1 (fizzy and cell division cycle 20 related 1)
- KEAP1 (kelch like ECH associated protein 1)
- KLHL15 (kelch like family member 15)
- FBXO48 (F-box protein 48)
- KLHL23 (kelch like family member 23)
- FBXL18 (F-box and leucine rich repeat protein 18)
- FBXO31 (F-box protein 31)
- ARRDC1 (arrestin domain containing 1)
- SPSB4 (splA/ryanodine receptor domain and SOCS box containing 4)
- LOC100737926 (PRAME family member 27 pseudogene)
- KLHL41 (kelch like family member 41)
- KLHL28 (kelch like family member 28)
- SEL1L (SEL1L adaptor subunit of ERAD E3 ubiquitin ligase)
- FBXO45 (F-box protein 45)
- ERCC8 (ERCC excision repair 8, CSA ubiquitin ligase complex subunit)
- FBXO46 (F-box protein 46)
- SKP1 (S-phase kinase associated protein 1)
- BTRC (beta-transducin repeat containing E3 ubiquitin protein ligase)
- FBXO42 (F-box protein 42)
- KCTD10 (potassium channel tetramerization domain containing 10)
- FBXW8 (F-box and WD repeat domain containing 8)
- DCAF13 (DDB1 and CUL4 associated factor 13)
- KLHL4 (kelch like family member 4)
- A0A286ZRG3
- FBXO22 (F-box protein 22)
- CCNF (cyclin F)
- FBXL3 (F-box and leucine rich repeat protein 3)
